Organism: Homo sapiens
Source: Harmonizome dataset ENCODE Histone Modification Site Profiles (part 2 of 2)
Set type: histone modification site profile
Association: gene-histone modification site profile associations by modification of histone near gene in cell line
Measurement: histone DNA-binding by ChIP-seq

Genes, continued:
MTRNR2L2, MTRNR2L3, MTX1, MTX3, MUM1, MUTYH, MVD, MVK, MVP, MXD1, MXD3, MYBBP1A, MYBL2, MYD88, MYDGF, MYEF2, MYG1, MYH7B, MYL12B, MYL6, MYL6B, MYL9, MYO18A, MYO1C, MZF1,
MZT2A, MZT2B, N4BP2, N4BP2L1, N4BP2L2-IT2, NAA38, NAA80, NAAA, NABP2, NADSYN1, NAGA, NAGLU, NAGS, NAP1L5, NAPEPLD, NARF, NARS1, NARS2, NAT14, NAT9, NAXE, NBPF15, NBPF3, NBR1, NBR2,
NCAPD3, NCBP2, NCBP3, NCOA2, NDE1, NDOR1, NDUFA1, NDUFA12, NDUFA13, NDUFA2, NDUFA3, NDUFA5, NDUFA6, NDUFA7, NDUFAF1, NDUFAF3, NDUFAF5, NDUFAF8, NDUFB1, NDUFB4, NDUFB5, NDUFB7, NDUFB8, NDUFS2, NDUFS5,
NDUFS7, NDUFS8, NDUFV1, NDUFV3, NECAB3, NEDD4L, NEIL2, NEK1, NEK10, NEK2, NEK3, NEK4, NELFB, NELFCD, NEMF, NEMP2, NENF, NES, NEU1, NEU3, NEURL2, NEURL4, NEXN, NFATC2IP, NFKB2,
NFKBIA, NFKBIB, NFKBID, NFKBIE, NFKBIL1, NFKBIZ, NFRKB, NFU1, NGDN, NGLY1, NHERF2, NHLRC1, NHLRC2, NHP2, NHS, NID1, NID2, NIF3L1, NIFK, NINJ1, NIPA1, NIPSNAP1, NIPSNAP3A, NIT1, NIT2,
NKAP, NKAPD1, NKAPP1, NKIRAS1, NKRF, NLE1, NLGN1, NLGN2, NLRP1, NME2, NME4, NME6, NME7, NMI, NMNAT1, NMRAL1, NOC2L, NOC4L, NOL11, NOL12, NOL6, NOL9, NOMO1, NOMO2, NOP10,
NOP16, NOP53, NOP56, NOP9, NOPCHAP1, NOSIP, NOTCH2, NOTCH3, NOXA1, NPAS3, NPDC1, NPEPPS, NPFF, NPHP1, NPHP4, NPRL2, NPRL3, NQO2, NR1H3, NR2C2AP, NR2F1, NRBP2, NRSN2, NSDHL, NSL1,
NSMCE1, NSMCE2, NSMCE3, NSMCE4A, NSMF, NSUN5, NSUN6, NT5C, NT5C3B, NT5DC1, NTAQ1, NTHL1, NTN4, NTPCR, NUB1, NUBP1, NUBPL, NUCB1, NUCLEOLIN, NUDC, NUDT1, NUDT12, NUDT13, NUDT16, NUDT16L1,
NUDT18, NUDT19, NUDT22, NUDT5, NUP107, NUP133, NUP155, NUP188, NUP214, NUP37, NUP42, NUP43, NUP50, NUPR1, NXF1, NXNL2, NXPE3, NXT1, NYNRIN, OAF, OAZ3, OBSL1, OCIAD2, OCRL, ODAD3,
ODF2, ODR4, OGFOD2, OGG1, OLFML1, OLFML3, OLMALINC, OPA3, OPHN1, OR4D5, ORAI2, ORAI3, ORC1, ORC2, ORC4, ORMDL1, OS9, OSBPL1A, OSCP1, OSGEP, OSGEPL1, OSTM1, OTUB1, OTUD6B, OVCA2,
OXA1L, OXNAD1, OXSM, P2RX4, P2RX6, P2RX7, P3H1, P3H3, P3H4, P4HB, P4HTM, PA2G4P4, PAAF1, PABIR1, PABIR2, PABIR3, PABPC5, PABPN1, PACRGL, PACSIN3, PAF1, PAFAH1B3, PAFAH2, PAK1IP1, PALB2,
PAN2, PAQR4, PAQR7, PAQR8, PARD6A, PARP11, PARP14, PARP2, PARP3, PARP6, PARP9, PARPBP, PARS2, PASK, PATZ1, PAXIP1, PAXX, PBRM1, PBX2, PBX4, PCBD2, PCBP1, PCBP1-AS1, PCBP4, PCCB,
PCDH10, PCDH9, PCDHGA11, PCDHGC4, PCED1A, PCGF6, PCIF1, PCK2, PCNX2, PCNX3, PCOLCE, PCOTH, PCSK7, PCTP, PCYOX1, PCYT2, PDAP1, PDCD11, PDCD2, PDCD2L, PDCD5, PDCL3, PDIK1L, PDK1, PDK2,
PDK3, PDP2, PDPK1, PDPR, PDRG1, PDSS1, PDSS2, PDXDC2P-NPIPB14P, PEBP1, PELI3, PELP1, PEMT, PEPD, PER1, PER2, PER3, PERP, PET100, PET117, PEX1, PEX10, PEX11B, PEX12, PEX13, PEX16,
PEX26, PEX3, PEX39, PEX5, PEX6, PFAS, PFDN2, PFDN5, PFKFB4, PFN4, PGAM5, PGAP6, PGBD1, PGBD2, PGBD3, PGD, PGLS, PGM2, PGM2L1, PGP, PHACTR4, PHB1, PHB2, PHC1, PHETA1,
PHETA2, PHF1, PHF11, PHF7, PHF8, PHKA2, PHKG2, PHLDB3, PHOSPHO2, PHOSPHO2-KLHL23, PHPT1, PHYH, PHYKPL, PIAS3, PIDD1, PIF1, PIGA, PIGB, PIGC, PIGF, PIGK, PIGM, PIGO, PIGQ, PIGS,
PIGT, PIGU, PIGX, PIGZ, PIH1D1, PIH1D2, PIK3IP1, PIK3R2, PILRB, PIM3, PIMREG, PIN1, PIN4, PINK1, PITHD1, PITPNC1, PITPNM1, PJA1, PKD1, PKDCC, PKMYT1, PKN1, PKN3, PLAG1, PLAU,
PLBD2, PLCB1, PLCB3, PLCL2, PLCXD1, PLD3, PLD6, PLEKHA4, PLEKHG2, PLEKHG4, PLEKHM1P1, PLEKHM3, PLGRKT, PLIN3, PLK4, PLOD1, PLOD3, PLP2, PLPBP, PLPP6, PLPP7, PLPPR2, PLRG1, PLSCR1, PLSCR3,
PLSCR4, PLXNB1, PLXNB3, PMAIP1, PMF1, PMF1-BGLAP, PMM1, PMPCA, PMPCB, PMS1, PMS2P1, PMS2P4, PMS2P5, PMVK, PNKD, PNN, PNPLA3, PNPLA7, PNPO, PNPT1, POC1A, POC5, PODN, PODNL1, POGLUT1,
POLB, POLD1, POLD3, POLD4, POLDIP2, POLE, POLE2, POLE3, POLE4, POLG2, POLH, POLL, POLN, POLR1A, POLR1C, POLR1D, POLR1E, POLR1G, POLR1H, POLR2C, POLR2E, POLR2F, POLR2G, POLR2H, POLR2I,
POLR2J3, POLR2J4, POLR2K, POLR2M, POLR3A, POLR3B, POLR3D, POLR3E, POLR3F, POLR3GL, POLR3K, POLRMT, POM121, POM121C, POMP, POMT2, POMZP3, POP4, POP7, POPDC1, PORCN, POSTN, POU2F2, POU6F1, PPAN,
PPAN-P2RY11, PPARA, PPCS, PPDPF, PPIB, PPIC, PPID, PPIE, PPIEL, PPIF, PPIH, PPIL1, PPIL2, PPIL3, PPIL6, PPM1F, PPM1M, PPME1, PPOX, PPP1CA, PPP1R12B, PPP1R13L, PPP1R26, PPP1R27, PPP1R3C,
PPP1R3D, PPP1R3G, PPP1R7, PPP2R3C, PPP2R5B, PPP2R5C, PPT1, PPWD1, PRAF2, PRCP, PRDM10, PRDM10-DT, PRDM2, PRDX1, PRDX2, PRDX4, PRDX5, PRDX6, PREB, PRECSIT, PRELID2, PRELID3A, PRICKLE3, PRICKLE4, PRIM1,
PRKAA2, PRKAB1, PRKACB, PRKAR1B, PRKAR2A, PRKCSH, PRKD2, PRKRA, PRKRIP1, PRMT3, PRMT5, PRMT6, PRMT9, PROCA1, PRORP, PROSER3, PRPF3, PRPF31, PRPF38A, PRPF4, PRPSAP1, PRPSAP2, PRR12, PRR13, PRR14,
PRR19, PRR5, PRRG2, PRTFDC1, PRUNE1, PRXL2A, PRXL2B, PRXL2C, PSCA, PSEN2, PSENEN, PSG1, PSG2, PSG4, PSG5, PSMA2, PSMA4, PSMA5, PSMB10, PSMB3, PSMB4, PSMB6, PSMB8, PSMC1, PSMC3,
PSMC3IP, PSMC4, PSMD10, PSMD13, PSMD3, PSME3, PSME3IP1, PSMG3, PSPC1, PSPH, PSRC1, PSTPIP2, PTCD1, PTCD3, PTGES, PTGES2, PTGR1, PTGR2, PTGS1, PTGS2, PTOV1, PTPDC1, PTPN12, PTPN18, PTPN4,
PTPN6, PTRH1, PUS1, PUS10, PUS7, PUSL1, PVR, PWP2, PXMP2, PXMP4, PYCR2, PYCR3, PYGL, PYM1, PYROXD1, PYROXD2, PYY, QARS, QNG1, QPCTL, QPRT, QSOX2, QTMAN, QTRT1, R3HCC1,
R3HDM4, RAB11FIP1, RAB13, RAB27A, RAB29, RAB34, RAB3D, RAB3IL1, RAB40C, RAB42, RAB4B, RAB4B-EGLN2, RAB5B, RAB5IF, RABAC1, RABEP2, RABEPK, RABGGTA, RABIF, RABL2A, RABL3, RABL6, RAD1, RAD51, RAD51AP1,
RAD51B, RAD51C, RAD51D, RAD54B, RAD54L, RAD9A, RAET1E, RAMAC, RANBP10, RANBP17, RANGAP1, RANGRF, RAPGEF2, RAPGEF3, RARG, RARS1, RASSF4, RAVER1, RBAK, RBAK-RBAKDN, RBBP8, RBBP9, RBCK1, RBFA, RBIS,
RBKS, RBM15B, RBM18, RBM19, RBM22, RBM24, RBM34, RBM38, RBM42, RBM43, RBM45, RBM48, RBM5-AS1, RBM8A, RBMX2, RBSN, RCAN3, RCAN3AS, RCBTB1, RCBTB2, RCC1L, RCE1, RCN2, RCN3, RDH10,
RECQL, RECQL4, RECQL5, REEP2, REEP4, RELA, RENBP, RERE, RETSAT, REX1BD, RFC2, RFC3, RFC4, RFC5, RFLNB, RFNG, RFT1, RFTN2, RFX1, RFX3, RFX5, RFXANK, RGCC, RGL2, RGPD5,
RGPD8, RGS2, RGS4, RHBDD1, RHBDD2, RHNO1, RHOB, RHOT1, RHOT2, RIC8A, RILPL1, RILPL2, RIMKLB, RIMS2, RIN1, RING1, RINT1, RIOK1, RIOK2, RIT1, RITA1, RMI1, RMND5A, RMND5B, RMRP,
RNASE4, RNASEH1, RNASEH2A, RNASEH2C, RNASEK, RNASEK-C17orf49, RNF103-CHMP3, RNF113A, RNF123, RNF135, RNF20, RNF214, RNF216P1, RNF25, RNF26, RNF32, RNF32-DT, RNF40, RNF41, RNF5P1, RNF6, RNPC3, RNPEPL1, RNU6ATAC, ROCK1P1,
ROM1, RPA2, RPAP1, RPAP2, RPAP3, RPGR, RPL10, RPL10A, RPL12, RPL13, RPL13A, RPL13AP5, RPL14, RPL15, RPL17, RPL17-C18orf32, RPL18, RPL18A, RPL19, RPL22, RPL22L1, RPL23A, RPL23AP53, RPL23AP64, RPL23AP7,
RPL26, RPL26L1, RPL27, RPL27A, RPL29, RPL30, RPL35, RPL36A, RPL36A-HNRNPH2, RPL39, RPL4, RPL8, RPL9, RPLP2, RPP25L, RPP30, RPP40, RPPH1, RPS11, RPS12, RPS13, RPS15, RPS16, RPS2, RPS20,
RPS21, RPS23, RPS25, RPS26, RPS26P11, RPS27, RPS27A, RPS27L, RPS28, RPS5, RPS6, RPS6KA4, RPS6KB2, RPS8, RPS9, RPUSD1, RPUSD2, RPUSD3, RRAGA, RRAGB, RRAS, RRN3, RRN3P3, RRP12, RRP15,
RRP1B, RRP36, RRP7A, RRP7BP, RRP9, RSAD1, RSPH3, RSPO4, RSPRY1, RTEL1, RTEL1-TNFRSF6B, RTKN2, RTL8A, RTL8B, RTL8C, RTRAF, RUNDC1, RUNX1, RUSC1, RUSF1, RUVBL1, RUVBL2, RWDD2B, RWDD4, RXYLT1,
S100A2, S100A4, S100A5, S100A6, S100G, S100PBP, S1PR1, SAAL1, SAMD1, SAMD9L, SAMHD1, SANBR, SAP130, SAP30BP, SAP30L, SAPCD2, SAR1B, SARM1, SARS2, SART1, SASS6, SAT1, SAT2, SAXO2, SAXO6,
SBDS, SCAI, SCAMP3, SCAMP4, SCAND2P, SCAP, SCAPER, SCARF2, SCARNA1, SCARNA15, SCARNA16, SCARNA2, SCARNA20, SCARNA9L, SCD5, SCLY, SCNM1, SCO1, SCO2, SCP2, SCRIB, SCRN2, SCUBE3, SDF2L1, SDHAF1,
SDHAF3, SDHAF4, SDHAP1, SDHAP2, SDHC, SDHD, SEC14L1, SEC14L2, SEC23B, SEC61A2, SEC61B, SECISBP2, SECTM1, SEH1L, SELENOH, SELENOK, SELENON, SELENOO, SELENOW, SEMA5A, SENP2, SENP3, SENP3-EIF4A1, SEPHS1, SEPHS2,
SEPSECS, SEPT5-GP1BB, SEPTIN2, SEPTIN6, SEPTIN9, SERP2, SERPINB1, SERPINB2, SERPINB8, SERPINE1, SERPINF1, SESN3, SET, SETBP1, SETD3, SETD4, SETD6, SETDB1, SETMAR, SF3A3, SF3B4, SF3B5, SF3B6, SFI1, SFR1,
SFSWAP, SGCD, SGF29, SGK3, SGO1, SGPL1, SGSH, SGSM2, SH2B1, SH2D5, SH3BGRL3, SH3BP1, SH3GLB2, SH3TC2, SHARPIN, SHFL, SHISA5, SHKBP1, SHLD2, SHMT1, SHMT2, SHPK, SHQ1, SHROOM1, SIDT2,
SIGMAR1, SIKE1, SIN3B, SIPA1, SIRPA, SIRT2, SIRT3, SIRT5, SIRT6, SKA1, SKIC8, SLC10A3, SLC10A7, SLC12A2, SLC12A6, SLC12A7, SLC12A9, SLC13A3, SLC14A1, SLC16A5, SLC16A7, SLC17A5, SLC1A1, SLC1A3, SLC22A23,
SLC25A10, SLC25A12, SLC25A14, SLC25A15, SLC25A16, SLC25A19, SLC25A20, SLC25A21, SLC25A22, SLC25A27, SLC25A30, SLC25A33, SLC25A39, SLC25A4, SLC25A40, SLC25A42, SLC25A5, SLC25A5-AS1, SLC26A11, SLC26A2, SLC26A6, SLC27A1, SLC27A4, SLC2A10, SLC2A13,
SLC2A6, SLC2A8, SLC30A4, SLC30A6, SLC31A2, SLC33A1, SLC35A1, SLC35A4, SLC35B1, SLC35B4, SLC35D4, SLC35E3, SLC35F2, SLC35G1, SLC35G2, SLC35G6, SLC36A1, SLC38A12, SLC38A5, SLC38A6, SLC38A7, SLC38A9, SLC39A3, SLC39A6, SLC39A9,
SLC3A2, SLC41A1, SLC43A1, SLC44A1, SLC44A2, SLC49A3, SLC49A4, SLC4A1AP, SLC4A2, SLC4A8, SLC52A2, SLC5A6, SLC66A1, SLC66A3, SLC6A15, SLC6A8, SLC71A2, SLC71A3P, SLC7A11, SLC7A14, SLC7A5P1, SLC7A8, SLC8B1, SLC9A8, SLIRP,
SLU7, SMAGP, SMARCAL1, SMARCC2, SMARCD1, SMC2, SMC6, SMCR8, SMDT1, SMG8, SMG9, SMIM10L2B, SMIM11, SMIM15, SMIM20, SMIM26, SMIM29, SMIM8, SMOX, SMPD1, SMPD2, SMPD4, SMPDL3A, SMUG1, SMYD2,
SNAI2, SNAPC2, SNAPC5, SNAPIN, SNF8, SNHG1, SNHG11, SNHG12, SNHG20, SNHG32, SNHG6, SNHG7, SNHG8, SNHG9, SNORA10, SNORA11B, SNORA13, SNORA14A, SNORA15, SNORA16A, SNORA17A, SNORA17B, SNORA19, SNORA23, SNORA24,
SNORA26, SNORA27, SNORA28, SNORA2A, SNORA2B, SNORA2C, SNORA33, SNORA36A, SNORA3A, SNORA3B, SNORA4, SNORA44, SNORA46, SNORA48, SNORA50C, SNORA51, SNORA52, SNORA56, SNORA57, SNORA6, SNORA60, SNORA61, SNORA63, SNORA64, SNORA65,
SNORA67, SNORA68, SNORA69, SNORA70, SNORA70D, SNORA71A, SNORA71C, SNORA71E, SNORA79, SNORA7A, SNORA7B, SNORA80B, SNORA81, SNORD10, SNORD100, SNORD101, SNORD102, SNORD104, SNORD105, SNORD110, SNORD113-2, SNORD114-10, SNORD114-11, SNORD114-20, SNORD114-21,
SNORD114-22, SNORD114-23, SNORD114-8, SNORD114-9, SNORD117, SNORD138, SNORD139, SNORD15B, SNORD16, SNORD18A, SNORD1B, SNORD1C, SNORD2, SNORD21, SNORD22, SNORD25, SNORD26, SNORD27, SNORD28, SNORD29, SNORD30, SNORD31, SNORD32A, SNORD33, SNORD34,
SNORD35A, SNORD35B, SNORD37, SNORD38A, SNORD38B, SNORD42A, SNORD42B, SNORD44, SNORD45A, SNORD45B, SNORD46, SNORD48, SNORD49A, SNORD4B, SNORD50A, SNORD50B, SNORD53, SNORD54, SNORD55, SNORD58A, SNORD58B, SNORD58C, SNORD59A, SNORD59B, SNORD65,
SNORD68, SNORD7, SNORD72, SNORD73A, SNORD74, SNORD75, SNORD76, SNORD77, SNORD78, SNORD79, SNORD80, SNORD82, SNORD83A, SNORD87, SNORD88A, SNORD88B, SNORD88C, SNORD91A, SNORD93, SNORD99, SNRNP200, SNRNP25, SNRNP27, SNRNP40, SNRPB2,
SNRPD2, SNRPE, SNTA1, SNX11, SNX15, SNX17, SNX21, SNX32, SOCS1, SOCS4, SOD3, SP140L, SP2, SP9, SPACA5, SPACA6, SPAG5, SPAG5-AS1, SPAG7, SPAG8, SPAST, SPATA20, SPATA33, SPATA7, SPC25,
SPEF2, SPG11, SPG21, SPHK1, SPHK2, SPICE1, SPIN3, SPIN4, SPNS1, SPON2, SPOUT1, SPRED3, SPRTN, SPRYD3, SPRYD4, SQSTM1, SRCAP, SRD5A3, SRFBP1, SRGAP2B, SRGAP3, SRM, SRP14, SRP19, SRP68,
SRPX2, SRSF3, SSBP1, SSNA1, SSR2, SSR4, ST20, ST20-AS1, ST20-MTHFS, ST6GALNAC4, ST6GALNAC5, ST6GALNAC6, STAC, STAG3L2, STAG3L4, STARD5, STAU2, STBD1, STC1, STEAP1, STEAP1B, STEAP2, STEEP1, STING1, STK11IP,
STK16, STK32B, STK36, STK38L, STN1, STOML2, STON2, STRA13, STRADA, STRIP1, STRIP2, STX17, STX4, STX6, STX8, STXBP4, STYXL1, SUDS3, SUGP1, SUGT1, SUGT1P3, SUMF1, SUMF2, SUOX, SUPT20H,
SUPT3H, SUPT4H1, SUPT7L, SURF1, SURF2, SUSD1, SUV39H1, SVBP, SVIP, SWI5, SWT1, SYDE1, SYDE2, SYF2, SYMPK, SYNGR1, SYS1, SYS1-DBNDD2, SYT14, SYTL4, SYVN1, TACO1, TADA3, TAF1, TAF12,
TAF1C, TAF5, TAF6, TAF6L, TAF7, TAF8, TAF9B, TAFA5, TAFAZZIN, TAGLN, TAMM41, TAPBPL, TARBP1, TARS2, TARS3, TAS1R1, TASP1, TATDN3, TAX1BP3, TBC1D13, TBC1D14, TBC1D17, TBC1D19, TBC1D2, TBC1D25,
TBC1D32, TBC1D7, TBC1D8B, TBC1D9B, TBCB, TBCC, TBCCD1, TBCE, TBCEL, TBL3, TBX2, TBXA2R, TCAIM, TCEAL4, TCEAL8, TCEAL9, TCEANC, TCHP, TCOF1, TCP11L2, TCTN1, TCTN2, TCTN3, TDP2, TEAD2,
TECPR1, TECR, TEDC1, TEDC2, TEFM, TEKT4P2, TELO2, TEP1, TEPSIN, TERC, TERF1, TERF2IP, TESK1, TEX14, TEX22, TEX261, TFAM, TFDP2, TFIP11, TFPT, TGDS, TGFB1, TGFB1I1, TGS1, THADA,
THAP5, THAP7, THAP7-AS1, THBS3, THEM4, THEM6, THEMIS2, THG1L, THNSL1, THOC1, THOC5, THOC6, THSD1P1, THYN1, TIAL1, TICAM2, TIGD2, TIGD7, TIMCC, TIMELESS, TIMM10, TIMM10B, TIMM13, TIMM17A, TIMM23,
TIMM29, TIMM44, TIMM50, TIMM8A, TIMM8B, TIMM9, TIMMDC1, TIMP1, TINAGL1, TINF2, TIPE1, TIPE3, TIPIN, TIRAP, TK1, TLCD1, TLCD3A, TLNRD1, TM4SF1, TM7SF3, TM9SF1, TMA7, TMC7, TMCO4, TMCO6,
TMED3, TMED4, TMED9, TMEM101, TMEM106A, TMEM106B, TMEM106C, TMEM107, TMEM117, TMEM120A, TMEM120B, TMEM126B, TMEM128, TMEM134, TMEM138, TMEM140, TMEM141, TMEM147, TMEM14A, TMEM14B, TMEM14C, TMEM150A, TMEM160, TMEM164, TMEM171,
TMEM177, TMEM179B, TMEM18, TMEM184C, TMEM185B, TMEM187, TMEM192, TMEM198, TMEM198B, TMEM200B, TMEM203, TMEM205, TMEM208, TMEM214, TMEM216, TMEM218, TMEM219, TMEM234, TMEM237, TMEM240, TMEM242, TMEM250, TMEM256, TMEM256-PLSCR3, TMEM267,
TMEM35A, TMEM35B, TMEM38B, TMEM41A, TMEM42, TMEM44, TMEM53, TMEM62, TMEM63A, TMEM67, TMEM68, TMEM70, TMEM72-AS1, TMEM86A, TMEM87B, TMEM88, TMEM8B, TMEM9, TMEM91, TMEM92, TMEM94, TMEM95, TMEM97, TMEM98, TMOD2,
TMSB10, TMSB15B, TMSB4X, TMT1A, TMUB1, TMUB2, TMX2, TMX2-CTNND1, TMX4, TNFAIP1, TNFAIP6, TNFAIP8, TNFRSF12A, TNFRSF14, TNFSF12, TNFSF12-TNFSF13, TNFSF9, TNRC6B, TNS2, TOB1, TOE1, TOGARAM1, TOM1L1, TOMM22, TOMM34,
TOMM40, TOMM40L, TOMM6, TOMM7, TONSL, TOP1MT, TOP3A, TOP6BL, TOPBP1, TOR1A, TOR1AIP1, TOR1AIP2, TOR1B, TOR2A, TP53, TP53I13, TP53I3, TP53INP2, TP53TG1, TPCN1, TPGS1, TPMT, TPR, TPRG1L, TPRKB,
TPST2, TPT1, TPTEP1, TRADD, TRAIP, TRANK1, TRAPPC1, TRAPPC11, TRAPPC12, TRAPPC13, TRAPPC14, TRAPPC2B, TRAPPC2L, TRAPPC4, TRAPPC5, TRAPPC9, TRHDE, TRIAP1, TRIM11, TRIM21, TRIM23, TRIM38, TRIM46, TRIM5, TRIM55,
TRIM6-TRIM34, TRIM61, TRIM65, TRIM68, TRIP10, TRIT1, TRMO, TRMT10B, TRMT112, TRMT13, TRMT1L, TRMT2B, TRMT44, TRMT5, TRMT6, TRMT61A, TRMT61B, TRNAU1AP, TRNT1, TROAP, TRPC1, TRPM4, TRPT1, TRPV2, TRRAP,
TRUB1, TRUB2, TSACC, TSC2, TSEN15, TSEN34, TSEN54, TSFM, TSGA10, TSNAXIP1, TSPAN17, TSPAN31, TSPYL2, TSPYL3, TSPYL5, TSR1, TSR2, TSR3, TSSK4, TSSK6, TST, TTC1, TTC13, TTC14, TTC16,
TTC19, TTC23, TTC27, TTC28, TTC31, TTC33, TTC38, TTC4, TTC5, TTC9C, TTF1, TTF2, TTI2, TTLL1, TTLL12, TTLL3, TUBA1A, TUBA1B, TUBA1C, TUBA4A, TUBA4B, TUBB2A, TUBB3, TUBB4B, TUBE1,
TUBG2, TUBGCP4, TUBGCP5, TUBGCP6, TUFM, TUFT1, TUSC1, TUSC2, TUT1, TVP23B, TWNK, TXN2, TXNDC12, TXNDC16, TXNDC17, TXNIP, TXNL4B, TXNRD1, TYK2, TYMS, TYMSOS, TYRO3, TYW1, TYW1B, TYW3,
TYW5, U2AF1L4, UBA3, UBA5, UBA52, UBA7, UBALD1, UBB, UBC, UBE2A, UBE2L6, UBE2Q1, UBE2Q2P1, UBE2S, UBE3D, UBFD1, UBIAD1, UBL4A, UBL5, UBL7, UBLCP1, UBQLN4, UBR7, UBTF, UBXN1,
UBXN2B, UBXN8, UCK1, UEVLD, UFC1, UFL1, UFSP2, UGGT2, ULK2, ULK4, UNC119B, UNC45A, UNC50, UNG, UNKL, UPF3B, UPRT, UQCC3, UQCR10, UQCRB, UQCRC1, UQCRC2, UQCRH, UQCRQ, URM1,
UROD, UROS, USB1, USE1, USF1, USF2, USP19, USP20, USP21, USP27X, USP28, USP30, USP35, USP40, USP42, USP49, UTP14A, UTP15, UTP18, UTP20, UTP6, UVSSA, UXT, VAMP1, VAMP2,
VCF2, VEGFB, VIPAS39, VIT, VKORC1L1, VMA12, VMA22, VPS11, VPS13D, VPS16, VPS18, VPS25, VPS26B, VPS28, VPS33A, VPS33B, VPS35L, VPS36, VPS41, VPS45, VPS50, VPS53, VPS72, VRK3, VSIG10,
VTI1A, VTI1B, WASH2P, WASHC3, WASHC5, WBP1, WBP2, WDCP, WDHD1, WDPCP, WDR11, WDR13, WDR18, WDR19, WDR24, WDR27, WDR3, WDR35, WDR4, WDR47, WDR54, WDR55, WDR59, WDR70, WDR73,
WDR77, WDR83, WDR83OS, WDR89, WDR90, WDR91, WDR97, WDSUB1, WDTC1, WEE1, WFDC3, WFS1, WHAMMP3, WRAP53, WRAP73, WWC1, XAB2, XAF1, XKR8, XPC, XPO5, XPR1, XRCC1, XRCC2, XRCC6,
XRN2, XTBD1, XYLB, YAE1, YARS1, YARS2, YBEY, YEATS4, YIF1B, YIPF2, YIPF3, YJU2, YJU2B, YPEL2, YPEL3, YRDC, YTHDC2, YY2, ZBED8L, ZBTB18, ZBTB2, ZBTB3, ZBTB33, ZBTB37, ZBTB44,
ZBTB48, ZC2HC1C, ZC3H6, ZC3H8, ZC3HAV1L, ZC3HC1, ZCCHC10, ZCCHC17, ZCCHC3, ZCCHC4, ZCCHC9, ZDBF2, ZDHHC1, ZDHHC12, ZDHHC18, ZDHHC21, ZDHHC24, ZDHHC6, ZER1, ZFAND1, ZFAND2B, ZFAT, ZFP1, ZFP14, ZFP28,
ZFP3, ZFP36, ZFP37, ZFP41, ZFP62, ZFP64, ZFP82, ZFP90, ZFYVE26, ZGRF1, ZIK1, ZKSCAN2, ZKSCAN3, ZKSCAN4, ZKSCAN5, ZKSCAN7, ZMAT2, ZMAT5, ZMYM3, ZMYND12, ZNF10, ZNF100, ZNF101, ZNF106, ZNF132,
ZNF138, ZNF14, ZNF140, ZNF142, ZNF143, ZNF154, ZNF155, ZNF16, ZNF160, ZNF169, ZNF17, ZNF174, ZNF175, ZNF18, ZNF180, ZNF181, ZNF182, ZNF189, ZNF2, ZNF20, ZNF200, ZNF205, ZNF211, ZNF212, ZNF213,
ZNF22, ZNF22-AS1, ZNF221, ZNF222, ZNF223, ZNF224, ZNF225, ZNF226, ZNF227, ZNF229, ZNF230, ZNF234, ZNF235, ZNF239, ZNF248, ZNF251, ZNF252P, ZNF252P-AS1, ZNF253, ZNF254, ZNF256, ZNF26, ZNF260, ZNF266, ZNF268,
ZNF274, ZNF283, ZNF284, ZNF287, ZNF300, ZNF302, ZNF318, ZNF319, ZNF32, ZNF324, ZNF329, ZNF333, ZNF33A, ZNF343, ZNF345, ZNF347, ZNF35, ZNF350, ZNF354B, ZNF354C, ZNF358, ZNF37A, ZNF37BP, ZNF382, ZNF397,
ZNF398, ZNF407, ZNF408, ZNF414, ZNF416, ZNF417, ZNF419, ZNF420, ZNF425, ZNF426, ZNF428, ZNF429, ZNF430, ZNF431, ZNF432, ZNF438, ZNF440, ZNF441, ZNF45, ZNF461, ZNF470, ZNF473, ZNF474, ZNF48, ZNF480,
ZNF486, ZNF487, ZNF493, ZNF500, ZNF501, ZNF502, ZNF503, ZNF510, ZNF513, ZNF514, ZNF517, ZNF518B, ZNF519, ZNF524, ZNF526, ZNF527, ZNF528, ZNF529, ZNF530, ZNF542P, ZNF543, ZNF544, ZNF546, ZNF547, ZNF549,
ZNF552, ZNF557, ZNF559, ZNF559-ZNF177, ZNF561, ZNF563, ZNF564, ZNF566, ZNF567, ZNF568, ZNF569, ZNF57, ZNF570, ZNF573, ZNF576, ZNF579, ZNF583, ZNF584, ZNF585B, ZNF589, ZNF593, ZNF594, ZNF596, ZNF599, ZNF606,
ZNF607, ZNF611, ZNF613, ZNF614, ZNF615, ZNF616, ZNF619, ZNF621, ZNF623, ZNF624, ZNF625, ZNF625-ZNF20, ZNF629, ZNF649, ZNF665, ZNF667, ZNF669, ZNF670, ZNF670-ZNF695, ZNF671, ZNF674, ZNF675, ZNF677, ZNF678, ZNF680,
ZNF682, ZNF684, ZNF687, ZNF688, ZNF689, ZNF691, ZNF692, ZNF695, ZNF696, ZNF699, ZNF7, ZNF70, ZNF701, ZNF709, ZNF71, ZNF717, ZNF726, ZNF737, ZNF738, ZNF74, ZNF740, ZNF747, ZNF749, ZNF75A, ZNF761,
ZNF764, ZNF765, ZNF768, ZNF77, ZNF771, ZNF772, ZNF773, ZNF777, ZNF778, ZNF780A, ZNF780B, ZNF782, ZNF783, ZNF785, ZNF786, ZNF788P, ZNF79, ZNF790, ZNF792, ZNF799, ZNF808, ZNF81, ZNF814, ZNF816, ZNF816-ZNF321P,
ZNF821, ZNF823, ZNF827, ZNF829, ZNF830, ZNF836, ZNF837, ZNF839, ZNF844, ZNF845, ZNF85, ZNF850, ZNF862, ZNF875, ZNF879, ZNF880, ZNHIT1, ZNHIT3, ZNRF2P1, ZNRF2P2, ZNRF3, ZPR1, ZSCAN12, ZSCAN20, ZSCAN21,
ZSCAN22, ZSCAN23, ZSCAN29, ZSCAN32, ZSCAN9, ZSWIM1, ZSWIM3, ZSWIM4, ZSWIM7, ZW10, ZWILCH, ZWINT, ZXDA

Gene list: H3K79me2_fibroblast of dermis_hg19_1
